Panel: Long QT Syndrome
Species: Homo sapiens
Database: PanelApp Australia gene panels (green: diagnostic grade; amber: borderline; red: low evidence)
Description: This panel was developed and is maintained by VCGS. It has been compared against the ClinGen Long QT working group and the Genomics England PanelApp Long QT panel gene-disease associations, with all differences reconciled, with thanks to Ivan Macciocca.
Parent terms: is a Cardiovascular disorders

Genes on the panel (18):
- ANK2 (ankyrin 2): red, (monoallelic; Long QT syndrome 4, MIM#	600919) PMID:31983240
- CALM2 (calmodulin 2): green, (monoallelic; Long QT syndrome 15, MIM#	616249)
- KCNJ5 (potassium inwardly rectifying channel subfamily J member 5): red, (monoallelic; Long QT syndrome 13, MIM#	613485) PMID:31983240
- AKAP9 (A-kinase anchoring protein 9): red, (unknown; long QT syndrome) PMID:31983240
- TRDN (triadin): green, (biallelic; Long QT syndrome; Ventricular tachycardia, catecholaminergic polymorphic, 5, with or without muscle weakness, MIM#	615441) PMID:31983240 PMID:25922419
- KCNE1 (potassium voltage-gated channel subfamily E regulatory subunit 1): amber, (both monoallelic and biallelic; Jervell and Lange-Nielsen syndrome 2, MIM# 612347; Long QT syndrome 5, MIM# 613695) PMID:31983240
- KCNE2 (potassium voltage-gated channel subfamily E regulatory subunit 2): red, (monoallelic; Long QT syndrome) PMID:31983240 PMID:28794082
- CACNA1C (calcium voltage-gated channel subunit alpha1 C): green, (monoallelic; Long QT syndrome 8, MIM#	618447; Timothy syndrome, MIM#	601005) PMID:31983240
- SCN4B (sodium voltage-gated channel beta subunit 4): red, (monoallelic; Long QT syndrome 10, MIM#	611819) PMID:31983240
- KCNJ2 (potassium inwardly rectifying channel subfamily J member 2): green, (monoallelic; long QT syndrome; Andersen-Tawil syndrome) PMID:31983240
- ALG10B (ALG10 alpha-1,2-glucosyltransferase B): red, (monoallelic; long QT syndrome MONDO:0002442) PMID:37071726
- KCNQ1 (potassium voltage-gated channel subfamily Q member 1): green, (both monoallelic and biallelic (but biallelic mutations cause a more severe disease form); Atrial fibrillation, familial, 3 607554; Jervell and Lange-Nielsen syndrome 220400) PMID:20301308
- CAV3 (caveolin 3): amber, (monoallelic; Long QT syndrome 9, MIM# 611818) PMID:31983240 PMID:17060380
- SCN5A (sodium voltage-gated channel alpha subunit 5): green, (monoallelic; Long QT syndrome 3 (MIM#603830); Multifocal ectopic Purkinje-related premature contractions (MEPPC) syndrome) PMID:29798782 PMID:22766342
- CALM3 (calmodulin 3): green, (monoallelic; Long QT syndrome 16, MIM#	618782) PMID:25460178 PMID:31454269
- SNTA1 (syntrophin alpha 1): red, (monoallelic; Long QT syndrome 12, MIM#	612955) PMID:31983240
- CALM1 (calmodulin 1): green, (monoallelic; Long QT syndrome 14, MIM#	616247)
- KCNH2 (potassium voltage-gated channel subfamily H member 2): green, (monoallelic; long QT syndrome) PMID:31983240
